GO term: neuronal ion channel clustering
Species: Rattus norvegicus
Database: Gene Ontology annotations
Description: The process in which voltage-gated ion channels become localized to distinct subcellular domains in the neuron. Specific targeting, clustering, and maintenance of these channels in their respective domains are essential to achieve high conduction velocities of action potential propagation.
Identifier: GO:0045161
Parent terms: is a membrane organization; part of neuron maturation
Child terms with annotated genes: clustering of voltage-gated sodium channels (7); clustering of voltage-gated potassium channels (6); clustering of voltage-gated calcium channels (2)
Aspect: biological process
Evidence codes: IMP mutant phenotype; ISO sequence orthology; TAS traceable author statement

Genes annotated directly (4):
- Dlg2 (discs large MAGUK scaffold protein 2): involved in, IMP PMID:8755482
- Dlg4 (discs large MAGUK scaffold protein 4): involved in, TAS PMID:11152698
- Nlgn1 (neuroligin 1): involved in, TAS PMID:9278515
- Pmp22 (peripheral myelin protein 22): acts upstream of or within, ISO

Further genes annotated to more specific terms (13):
Akap5, Ank3, Cntn2, Cntnap2, Gldn, Kcnb1, Kcnip2, Lrrc7, Myoc, Nfasc, Nrcam, Sclt1, Sptbn4
